microRNA set: positive regulation of G2/M transition of mitotic cell cycle (GO:0010971)
Species: Homo sapiens
Database: miEAA, GO Annotations indirect mature

microRNAs (722):
hsa-miR-3138, hsa-miR-2861, hsa-miR-93-5p, hsa-let-7a-3p, hsa-miR-5706, hsa-miR-5187-5p, hsa-miR-29c-3p, hsa-miR-6728-5p, hsa-miR-92a-3p, hsa-miR-6741-3p, hsa-miR-4714-5p, hsa-miR-518a-5p, hsa-miR-2392, hsa-miR-5197-3p, hsa-miR-548av-5p, hsa-miR-8485, hsa-miR-1910-3p, hsa-miR-6126, hsa-miR-4796-3p, hsa-miR-4496, hsa-miR-6762-5p, hsa-miR-101-3p, hsa-miR-6799-5p, hsa-miR-548at-3p, hsa-miR-4481,
hsa-miR-378c, hsa-miR-519b-3p, hsa-miR-3163, hsa-miR-944, hsa-miR-103a-3p, hsa-miR-30b-3p, hsa-miR-19a-3p, hsa-miR-548ao-3p, hsa-miR-7706, hsa-miR-764, hsa-miR-758-5p, hsa-miR-548ad-5p, hsa-miR-548f-5p, hsa-miR-892c-5p, hsa-miR-548as-3p, hsa-miR-106a-3p, hsa-miR-548az-5p, hsa-miR-6818-5p, hsa-miR-96-5p, hsa-miR-24-3p, hsa-miR-302c-5p, hsa-miR-3689b-3p, hsa-miR-378b, hsa-miR-4717-3p, hsa-miR-6764-3p,
hsa-miR-100-5p, hsa-miR-205-5p, hsa-miR-548ae-3p, hsa-miR-5583-3p, hsa-miR-599, hsa-miR-378h, hsa-miR-21-5p, hsa-miR-711, hsa-miR-202-3p, hsa-miR-548at-5p, hsa-miR-4785, hsa-miR-4733-3p, hsa-miR-6819-5p, hsa-miR-6861-3p, hsa-miR-2278, hsa-miR-411-3p, hsa-miR-3121-5p, hsa-miR-3663-5p, hsa-miR-329-3p, hsa-miR-338-3p, hsa-miR-466, hsa-miR-548ar-5p, hsa-miR-6500-5p, hsa-miR-4308, hsa-miR-298,
hsa-miR-1268b, hsa-miR-6832-3p, hsa-miR-5009-3p, hsa-miR-4756-3p, hsa-miR-378a-3p, hsa-miR-6780a-3p, hsa-miR-383-5p, hsa-miR-3202, hsa-miR-4272, hsa-miR-4746-3p, hsa-miR-548p, hsa-miR-215-5p, hsa-miR-491-3p, hsa-miR-488-3p, hsa-miR-4294, hsa-miR-4728-5p, hsa-miR-623, hsa-miR-98-5p, hsa-miR-4312, hsa-miR-559, hsa-miR-8054, hsa-miR-448, hsa-miR-6891-5p, hsa-miR-544b, hsa-miR-149-3p,
hsa-miR-6744-5p, hsa-miR-26b-5p, hsa-let-7a-2-3p, hsa-miR-450b-5p, hsa-miR-548d-3p, hsa-miR-8083, hsa-miR-541-3p, hsa-miR-6875-3p, hsa-miR-4649-5p, hsa-miR-579-3p, hsa-miR-3941, hsa-miR-5197-5p, hsa-miR-367-3p, hsa-miR-548ay-3p, hsa-miR-5589-3p, hsa-miR-6855-5p, hsa-miR-1305, hsa-miR-153-5p, hsa-miR-5703, hsa-miR-4295, hsa-miR-340-5p, hsa-miR-942-5p, hsa-miR-8066, hsa-miR-4313, hsa-miR-1471,
hsa-miR-4323, hsa-miR-4520-2-3p, hsa-miR-548n, hsa-miR-510-5p, hsa-miR-6516-5p, hsa-miR-3940-5p, hsa-miR-5683, hsa-miR-676-5p, hsa-miR-1-5p, hsa-miR-548b-5p, hsa-miR-4301, hsa-miR-1226-3p, hsa-miR-6805-3p, hsa-miR-191-5p, hsa-miR-4279, hsa-miR-181b-5p, hsa-miR-1306-3p, hsa-miR-4477a, hsa-miR-424-5p, hsa-miR-145-3p, hsa-miR-4537, hsa-miR-4635, hsa-miR-708-5p, hsa-miR-4533, hsa-miR-548ac,
hsa-miR-4468, hsa-miR-3157-5p, hsa-miR-6883-5p, hsa-miR-3688-3p, hsa-miR-140-3p, hsa-miR-6503-3p, hsa-miR-664b-3p, hsa-miR-186-5p, hsa-miR-3689a-3p, hsa-miR-422a, hsa-miR-548ad-3p, hsa-miR-766-5p, hsa-miR-548j-3p, hsa-miR-5087, hsa-miR-4428, hsa-miR-3652, hsa-miR-6811-5p, hsa-miR-6165, hsa-miR-4659a-3p, hsa-miR-15a-5p, hsa-miR-377-5p, hsa-miR-34b-3p, hsa-miR-34a-3p, hsa-miR-3156-3p, hsa-miR-6749-3p,
hsa-miR-548as-5p, hsa-miR-548ap-5p, hsa-miR-4748, hsa-miR-30e-5p, hsa-miR-301a-3p, hsa-miR-3919, hsa-miR-16-1-3p, hsa-miR-548l, hsa-miR-6831-5p, hsa-miR-6874-5p, hsa-miR-106b-5p, hsa-miR-3140-3p, hsa-miR-548k, hsa-miR-125b-5p, hsa-miR-495-3p, hsa-miR-5689, hsa-miR-186-3p, hsa-miR-646, hsa-miR-548j-5p, hsa-miR-3617-5p, hsa-miR-4261, hsa-miR-326, hsa-miR-455-3p, hsa-let-7i-5p, hsa-miR-95-3p,
hsa-miR-508-5p, hsa-miR-3161, hsa-miR-5093, hsa-miR-641, hsa-miR-195-5p, hsa-miR-29a-3p, hsa-miR-1307-3p, hsa-miR-548aj-3p, hsa-miR-4747-5p, hsa-miR-7703, hsa-miR-4256, hsa-let-7f-5p, hsa-miR-548bb-5p, hsa-miR-342-5p, hsa-miR-484, hsa-miR-320a-3p, hsa-miR-4694-3p, hsa-miR-6875-5p, hsa-miR-181d-5p, hsa-miR-4797-5p, hsa-miR-204-5p, hsa-miR-3173-3p, hsa-miR-608, hsa-miR-4782-5p, hsa-miR-5591-3p,
hsa-miR-519d-3p, hsa-miR-9500, hsa-miR-5572, hsa-miR-4709-3p, hsa-miR-548o-5p, hsa-miR-204-3p, hsa-miR-483-3p, hsa-miR-655-5p, hsa-miR-6500-3p, hsa-miR-593-3p, hsa-miR-892b, hsa-miR-4735-3p, hsa-miR-543, hsa-miR-143-3p, hsa-miR-545-3p, hsa-let-7c-5p, hsa-miR-548bb-3p, hsa-miR-301a-5p, hsa-miR-875-3p, hsa-miR-2467-3p, hsa-miR-6825-5p, hsa-miR-431-5p, hsa-let-7g-3p, hsa-miR-548an, hsa-miR-99a-5p,
hsa-miR-1278, hsa-miR-4659b-3p, hsa-miR-3192-5p, hsa-miR-374a-5p, hsa-miR-6501-3p, hsa-miR-432-3p, hsa-miR-183-5p, hsa-miR-548aq-3p, hsa-miR-1233-3p, hsa-miR-378i, hsa-miR-6867-5p, hsa-miR-1257, hsa-miR-6824-3p, hsa-miR-548ab, hsa-miR-25-3p, hsa-miR-668-3p, hsa-miR-5699-5p, hsa-miR-514a-5p, hsa-miR-3194-3p, hsa-miR-5688, hsa-miR-548h-5p, hsa-miR-16-2-3p, hsa-miR-34c-5p, hsa-miR-1199-3p, hsa-miR-378a-5p,
hsa-miR-1293, hsa-miR-20b-5p, hsa-miR-4670-3p, hsa-miR-503-5p, hsa-miR-511-3p, hsa-miR-6501-5p, hsa-miR-663a, hsa-miR-3201, hsa-miR-1286, hsa-miR-548ak, hsa-miR-4458, hsa-miR-6821-3p, hsa-miR-223-5p, hsa-miR-4705, hsa-miR-548ae-5p, hsa-miR-6791-3p, hsa-miR-3198, hsa-miR-6077, hsa-miR-9-5p, hsa-miR-34a-5p, hsa-miR-130a-3p, hsa-miR-642a-3p, hsa-miR-5692b, hsa-miR-20b-3p, hsa-miR-365a-3p,
hsa-miR-507, hsa-miR-331-3p, hsa-miR-214-5p, hsa-miR-4651, hsa-miR-4750-3p, hsa-miR-548t-5p, hsa-miR-5590-3p, hsa-miR-4517, hsa-miR-4262, hsa-miR-4770, hsa-miR-490-3p, hsa-miR-4464, hsa-miR-8063, hsa-miR-7107-5p, hsa-miR-3973, hsa-miR-3978, hsa-miR-193b-3p, hsa-miR-4664-5p, hsa-miR-770-5p, hsa-miR-6838-5p, hsa-miR-5691, hsa-miR-558, hsa-miR-1281, hsa-miR-625-5p, hsa-miR-548y,
hsa-miR-6765-3p, hsa-miR-3160-3p, hsa-miR-3664-5p, hsa-miR-4776-5p, hsa-miR-206, hsa-miR-1234-3p, hsa-miR-6739-5p, hsa-miR-335-5p, hsa-miR-6878-3p, hsa-miR-4430, hsa-miR-556-5p, hsa-miR-4713-5p, hsa-miR-182-5p, hsa-miR-4423-5p, hsa-miR-548am-5p, hsa-miR-3911, hsa-miR-6785-5p, hsa-miR-301b-5p, hsa-miR-766-3p, hsa-miR-301b-3p, hsa-miR-16-5p, hsa-miR-148b-3p, hsa-miR-3145-5p, hsa-miR-593-5p, hsa-miR-4668-5p,
hsa-miR-548t-3p, hsa-miR-1289, hsa-miR-548x-3p, hsa-miR-424-3p, hsa-miR-1276, hsa-miR-5186, hsa-miR-548g-5p, hsa-miR-3622b-3p, hsa-miR-3179, hsa-miR-132-3p, hsa-miR-6848-3p, hsa-miR-106a-5p, hsa-miR-8068, hsa-miR-3938, hsa-miR-20a-5p, hsa-miR-3120-3p, hsa-miR-4433a-3p, hsa-miR-548am-3p, hsa-miR-380-3p, hsa-miR-642b-3p, hsa-miR-4804-3p, hsa-miR-4715-5p, hsa-miR-3934-5p, hsa-miR-1271-5p, hsa-miR-4324,
hsa-miR-4633-3p, hsa-miR-664a-5p, hsa-miR-6864-5p, hsa-miR-3692-3p, hsa-miR-4720-3p, hsa-miR-96-3p, hsa-miR-486-5p, hsa-miR-6863, hsa-miR-4325, hsa-miR-603, hsa-miR-3689c, hsa-miR-212-3p, hsa-miR-1250-3p, hsa-miR-653-3p, hsa-miR-6134, hsa-miR-3613-3p, hsa-miR-548d-5p, hsa-miR-122-5p, hsa-miR-130b-3p, hsa-miR-4666a-3p, hsa-miR-155-5p, hsa-miR-6729-5p, hsa-miR-584-3p, hsa-miR-3609, hsa-miR-3135a,
hsa-miR-4802-3p, hsa-miR-378f, hsa-miR-7106-5p, hsa-miR-4500, hsa-miR-323b-3p, hsa-miR-548aj-5p, hsa-miR-7-5p, hsa-miR-3131, hsa-miR-4425, hsa-miR-4483, hsa-miR-6840-3p, hsa-miR-3622a-3p, hsa-miR-6849-3p, hsa-miR-3170, hsa-miR-520b-3p, hsa-miR-3622b-5p, hsa-miR-6511b-5p, hsa-miR-6881-3p, hsa-miR-7111-3p, hsa-miR-142-3p, hsa-miR-576-3p, hsa-miR-541-5p, hsa-miR-1825, hsa-miR-9-3p, hsa-miR-4309,
hsa-miR-122b-3p, hsa-miR-224-5p, hsa-miR-2110, hsa-miR-3191-5p, hsa-miR-4524b-5p, hsa-miR-221-3p, hsa-miR-425-3p, hsa-miR-302c-3p, hsa-miR-653-5p, hsa-miR-497-5p, hsa-miR-1228-3p, hsa-miR-1252-5p, hsa-miR-4434, hsa-miR-30d-5p, hsa-miR-6790-3p, hsa-miR-659-3p, hsa-miR-4310, hsa-miR-548b-3p, hsa-miR-6730-5p, hsa-miR-216b-5p, hsa-miR-624-5p, hsa-miR-4487, hsa-miR-1915-5p, hsa-miR-210-3p, hsa-miR-8076,
hsa-miR-3714, hsa-miR-7112-3p, hsa-miR-6807-5p, hsa-miR-380-5p, hsa-miR-520a-3p, hsa-miR-4747-3p, hsa-miR-3529-5p, hsa-miR-378e, hsa-miR-6871-5p, hsa-miR-4791, hsa-miR-6499-3p, hsa-miR-124-3p, hsa-miR-744-3p, hsa-miR-194-3p, hsa-miR-199a-3p, hsa-miR-802, hsa-miR-92b-3p, hsa-miR-3162-3p, hsa-miR-4643, hsa-miR-5006-3p, hsa-miR-138-5p, hsa-miR-330-5p, hsa-miR-6720-5p, hsa-miR-3662, hsa-miR-548c-5p,
hsa-miR-4695-3p, hsa-miR-216b-3p, hsa-miR-6748-3p, hsa-miR-6810-3p, hsa-miR-1243, hsa-miR-146a-5p, hsa-miR-6507-5p, hsa-miR-513b-3p, hsa-miR-18a-5p, hsa-miR-4708-5p, hsa-miR-6812-5p, hsa-miR-211-5p, hsa-miR-5585-5p, hsa-miR-4422, hsa-miR-19b-3p, hsa-miR-151a-3p, hsa-miR-4506, hsa-miR-574-5p, hsa-miR-302a-3p, hsa-miR-516b-5p, hsa-miR-4758-3p, hsa-miR-548ay-5p, hsa-miR-492, hsa-miR-3680-3p, hsa-miR-378d,
hsa-miR-5696, hsa-miR-4535, hsa-miR-3147, hsa-miR-4666a-5p, hsa-miR-548m, hsa-miR-6735-3p, hsa-miR-4433b-3p, hsa-miR-5693, hsa-miR-7850-5p, hsa-miR-195-3p, hsa-miR-3153, hsa-miR-18a-3p, hsa-miR-548ah-3p, hsa-miR-335-3p, hsa-miR-30c-5p, hsa-miR-3137, hsa-miR-367-5p, hsa-let-7b-5p, hsa-miR-6779-5p, hsa-miR-3681-3p, hsa-miR-544a, hsa-miR-654-5p, hsa-miR-152-3p, hsa-miR-527, hsa-miR-196b-5p,
hsa-miR-548au-5p, hsa-miR-148a-3p, hsa-miR-181c-5p, hsa-miR-323a-5p, hsa-miR-6737-5p, hsa-miR-4293, hsa-miR-3126-5p, hsa-miR-873-5p, hsa-miR-7157-5p, hsa-miR-526b-5p, hsa-miR-3612, hsa-let-7a-5p, hsa-miR-1273h-5p, hsa-miR-548aq-5p, hsa-miR-4731-5p, hsa-miR-488-5p, hsa-miR-6843-3p, hsa-miR-5196-5p, hsa-miR-5010-3p, hsa-miR-1193, hsa-miR-3922-5p, hsa-miR-4722-5p, hsa-miR-369-3p, hsa-miR-548w, hsa-miR-26a-1-3p,
hsa-miR-3927-3p, hsa-miR-6507-3p, hsa-miR-6086, hsa-miR-141-3p, hsa-miR-4529-3p, hsa-miR-379-5p, hsa-miR-8069, hsa-miR-29a-5p, hsa-miR-181a-5p, hsa-miR-660-5p, hsa-miR-6089, hsa-miR-216a-3p, hsa-miR-7109-3p, hsa-miR-6884-3p, hsa-miR-1-3p, hsa-miR-668-5p, hsa-miR-2053, hsa-miR-125a-3p, hsa-miR-519a-3p, hsa-miR-7847-3p, hsa-miR-6867-3p, hsa-miR-374a-3p, hsa-miR-526b-3p, hsa-miR-6733-5p, hsa-miR-1277-5p,
hsa-miR-4646-5p, hsa-miR-7845-5p, hsa-miR-4709-5p, hsa-let-7d-5p, hsa-miR-296-3p, hsa-miR-21-3p, hsa-miR-4755-5p, hsa-miR-410-3p, hsa-miR-548aa, hsa-miR-4712-5p, hsa-miR-30b-5p, hsa-miR-7855-5p, hsa-miR-494-3p, hsa-miR-650, hsa-miR-196a-5p, hsa-miR-5587-5p, hsa-miR-3666, hsa-miR-506-3p, hsa-miR-569, hsa-miR-6885-3p, hsa-miR-5589-5p, hsa-miR-615-3p, hsa-miR-4495, hsa-miR-142-5p, hsa-miR-4516,
hsa-miR-3690, hsa-miR-432-5p, hsa-miR-8080, hsa-miR-34b-5p, hsa-miR-6792-3p, hsa-miR-6801-3p, hsa-miR-665, hsa-miR-362-3p, hsa-miR-539-5p, hsa-miR-4524a-5p, hsa-miR-454-3p, hsa-miR-3148, hsa-miR-3189-5p, hsa-miR-330-3p, hsa-miR-6512-3p, hsa-miR-4716-3p, hsa-miR-4691-5p, hsa-miR-216a-5p, hsa-miR-3648, hsa-miR-1268a, hsa-miR-30a-5p, hsa-miR-193a-3p, hsa-miR-590-3p, hsa-miR-520a-5p, hsa-miR-27a-3p,
hsa-miR-525-5p, hsa-miR-1299, hsa-miR-192-3p, hsa-miR-18b-5p, hsa-miR-145-5p, hsa-miR-504-3p, hsa-miR-4311, hsa-miR-4710, hsa-miR-138-1-3p, hsa-miR-5582-3p, hsa-miR-6794-5p, hsa-miR-556-3p, hsa-miR-199a-5p, hsa-miR-6873-5p, hsa-miR-17-5p, hsa-miR-6747-5p, hsa-let-7e-5p, hsa-miR-656-5p, hsa-miR-4691-3p, hsa-miR-640, hsa-miR-4284, hsa-miR-744-5p, hsa-miR-5692c, hsa-miR-3121-3p, hsa-miR-1306-5p,
hsa-miR-518c-5p, hsa-miR-6768-5p, hsa-miR-4257, hsa-miR-449b-5p, hsa-miR-557, hsa-miR-562, hsa-miR-512-5p, hsa-miR-1295b-3p, hsa-miR-651-3p, hsa-miR-30a-3p, hsa-miR-32-5p, hsa-miR-22-3p, hsa-miR-548ah-5p, hsa-miR-128-3p, hsa-miR-3910, hsa-miR-3907, hsa-miR-31-5p, hsa-miR-629-3p, hsa-miR-107, hsa-miR-374b-5p, hsa-miR-876-3p, hsa-miR-4794, hsa-miR-1267, hsa-miR-891b, hsa-miR-6731-3p,
hsa-miR-3135b, hsa-miR-563, hsa-miR-935, hsa-miR-6780a-5p, hsa-miR-1253, hsa-miR-5584-3p, hsa-miR-613, hsa-miR-548x-5p, hsa-miR-4638-5p, hsa-miR-616-3p, hsa-miR-6804-5p, hsa-miR-147a, hsa-miR-548h-3p, hsa-miR-19b-1-5p, hsa-miR-379-3p, hsa-miR-659-5p, hsa-miR-877-3p, hsa-miR-4781-3p, hsa-miR-548ap-3p, hsa-miR-519c-3p, hsa-miR-3065-3p, hsa-miR-4672, hsa-miR-192-5p, hsa-miR-548a-5p, hsa-miR-513a-5p,
hsa-miR-3935, hsa-miR-363-3p, hsa-miR-1200, hsa-miR-5094, hsa-miR-425-5p, hsa-let-7g-5p, hsa-miR-585-3p, hsa-miR-449a, hsa-miR-6511a-5p, hsa-miR-4803, hsa-miR-6845-5p, hsa-miR-548z, hsa-miR-6088, hsa-miR-2277-3p, hsa-miR-4789-3p, hsa-miR-15b-5p, hsa-miR-548i, hsa-miR-4745-5p, hsa-miR-5681a, hsa-miR-6869-3p, hsa-miR-6829-3p, hsa-miR-302b-5p
